Organism: Caenorhabditis elegans
Source: WormCat

Genes (11):
smg-1, smg-4, smg-7, cwf-19L1, smg-5, smg-2, smg-8, smg-9, smg-6, smg-3, sart-3

Category: mRNA functions: processing: NMD
